maturation of LSU-rRNA
Drosophila melanogaster, Gene Ontology annotations

Any process involved in the maturation of a precursor Large SubUnit (LSU) ribosomal RNA (rRNA) molecule into a mature LSU-rRNA molecule.

Identifier: GO:0000470
Parent terms: is a rRNA processing; part of ribosomal large subunit biogenesis
Child terms with annotated genes: maturation of LSU-rRNA from tricistronic rRNA transcript (SSU-rRNA, 5.8S rRNA, LSU-rRNA) (25)
Aspect: biological process
Evidence codes: IBA biological aspect of ancestor; IEA electronic annotation

Genes annotated directly (1):
- Non3 (Novel nucleolar protein 3): involved in, IEA

Genes annotated directly: involved in, IBA (7):
- CG32075 (uncharacterized protein)
- CG6712 (uncharacterized protein)
- CG8545 (uncharacterized protein)
- CG9630 (uncharacterized protein)
- eIF6 (eukaryotic translation initiation factor 6)
- RpL7A (Ribosomal protein L7A)
- Trmt112 (tRNA methyltransferase subunit 11-2)

Further genes annotated to more specific terms (24):
CG12288 CG12499 CG12608 CG14543 CG1463 CG18178 CG32344 CG3817 CG4364 CG5033 CG6724 CG8204 CG8414 CG8939 CG9123 Ip259 pit ppan Rbm13 RpL35 RpL37-1 RpL37-2 RpL7 RpL7-like
